fungal sp. ATCC 74256: curated Gene Ontology annotations
Source: UniProt-GOA
Evidence codes: ISS sequence or structural similarity

carboxylesterase activity (molecular function, GO:0106435)
- phiG (Probable secreted lipase phiG): enables, ISS

extracellular region (cellular component, GO:0005576)
- phiG: located in, ISS
